Relations of Homo sapiens SLC6A7 in MSigDB transcription factor motif sets, through Pathway Commons

SLC6A7 has its expression controlled by HIF1A; MAZ; MYOD1; NKX2-1; NRF1; TCF3; ZBTB14; ZEB1.